# tRNA-dihydrouridine20a synthase activity

Organism: Pseudomonas aeruginosa PAO1
Source: Gene Ontology annotations
Aspect: molecular function
Evidence codes: IEA electronic annotation

Catalysis of the reaction: a 5,6-dihydrouracil20a in tRNA + NAD(P) = H+ + a uracil20a in tRNA + NAD(P)H.

Genes annotated directly (1):
- PA2795 (tRNA-dihydrouridine synthase A): enables, IEA

Identifier: GO:0102266
Parent terms: is a tRNA dihydrouridine synthase activity
